Relations of Homo sapiens FLT4 in MSigDB transcription factor motif sets, through Pathway Commons

FLT4 has its expression controlled by HSF1; HSF2; MTF1; NF1; ZBTB14.